deuterosomal cell, main bronchus
Homo sapiens, Human Reference Atlas ASCT+B tables

Located in: epithelium of main bronchus
Organ: main bronchus

Gene markers (10):
- TYMS (thymidylate synthetase)
- FXYD3 (FXYD domain containing ion transport regulator 3)
- FOXJ1 (forkhead box J1)
- FOXN4 (forkhead box N4)
- ELF3 (E74 like ETS transcription factor 3)
- DEUP1 (deuterosome assembly protein 1)
- CDH1 (cadherin 1)
- EPCAM (epithelial cell adhesion molecule)
- CDC20B (cell division cycle 20B)
- TSPAN1 (tetraspanin 1)

Protein markers (2):
- FOXJ1 (forkhead box J1)
- CDH1 (cadherin 1)
